Dendritic Cell (plasmatoid), kidney
Homo sapiens, Human Reference Atlas ASCT+B tables

Located in: Interstitium
Organ: kidney
References: https://doi.org/10.1101/2021.07.28.454201; https://doi.org/10.1038/s41467-019-10861-2

Gene markers (2):
FLT3 IL3RA
